Organism: Mus musculus
Source: Mouse Genome Informatics, Mammalian Phenotype annotations of single-gene genotypes

Genes whose perturbation gives this phenotype (2):
- Cpap (centrosome assembly and centriole elongation protein): Cpap<tm1a(EUCOMM)Wtsi>/Cpap<tm1a(EUCOMM)Wtsi> PMID:23166506
- Atr (ataxia telangiectasia and Rad3 related): Atr<tm1Ofc>/Atr<tm1Ofc> PMID:19620979

Phenotype: sloping forehead
apparently excessive posterior sloping of the forehead in a lateral view
Identifier: MP:0030048
Synonyms: inclined forehead; posteriorly sloping forehead; receding forehead
Parent terms: is a abnormal forehead shape
